# Breast_Miller05_p53

Organism: Homo sapiens
Source: GeneSigDB
Tissue: Breast
Study organism: Human
Platform: Affymetrix human genome U133 (HG-U133A and HG-133B)
Source paper: PMID 16141321, Table21

Table 2. p53 status -associated genes by SAM Table 2. p53 status -associated genes by SAM. All 44 928 Affymetrix probe sets were order-randomized  and subdivided into 9 groups of 5 000 probe sets each. Each group was then independently analyzed by the SAM algorithm (version 1.21; http://www.stat.sta

Genes (868):
ABAT ABCA8 ABCA9 ABLIM3 ABRACL AC007639.1 AC012318.1 AC026271.3 AC091736.5 ACADSB ACAP1 ACAT2 ACOX2 ACP1 ACTL6A ACTR2 ACTR3 ADAMDEC1 ADAMTS15 ADCY4 ADCY9 ADIRF ADPRS ADRA2A AGR2
AGR3 AHNAK AIF1L AL109749.1 AMD1 ANKRD30A ANLN ANP32E APBB2 APOBEC3B AQP9 AQR AR ARL9 ARPC5L ASCC3 ASF1A ASF1B ASPM ATAD2 ATAD3A ATF7IP ATG5 ATL2 ATL3
ATP5F1C AUNIP AURKA AURKB AZGP1 B3GNT5 BARD1 BBS4 BCL11A BCL11B BCL2 BCL2L12 BCL2L2 BID BIRC3 BIRC5 BLM BMAL2 BMERB1 BMPR1B BOLA3 BRIP1 BTF3L4 BUB1 BUB1B
BX004987.5 C19orf48P C1orf52 C5orf34 C9orf40 CA12 CACNA1D CACYBP CALHM6 CALML5 CAPN8 CARD10 CARD14 CARHSP1 CASP2 CBFB CBX2 CBX7 CCDC125 CCDC150 CCDC167 CCDC191 CCDC59 CCDC74A CCL15
CCL18 CCL5 CCNA2 CCNB1 CCNB2 CCNE1 CCNE2 CCNG2 CCNQ CCSAP CCT5 CCT6A CD302 CDC20 CDC25A CDC25B CDC25C CDC45 CDC7 CDCA2 CDCA3 CDCA5 CDCA7 CDCA8 CDK1
CDK19 CDK6 CDKN3 CDT1 CEBPG CELSR1 CENPA CENPE CENPF CENPI CENPK CENPL CENPM CENPN CENPO CENPU CENPW CEP128 CEP55 CFAP69 CFAP70 CFAP91 CFLAR CHAC1 CHAC2
CHAD CHAF1A CHAF1B CHCHD2 CHEK1 CHST15 CIAO2B CKAP2 CKAP2L CKS1B CKS2 CLCC1 CLDN5 CLEC7A CMBL CMC2 CMPK1 CMPK2 CMSS1 CNIH4 CNOT1 COL14A1 COL9A3 COQ3 CORO1C
COTL1 COX4I1 CPSF3 CRIM1 CRIPAK CSE1L CSTB CTPS1 CTSC CTSV CTTNBP2NL CX3CR1 CXCL10 CXCL11 CXCL9 CYB5D2 CYBRD1 CYCS DACH1 DAPK1 DAPL1 DAPP1 DBF4 DCAF13 DCLK1
DCLRE1B DCPS DDA1 DDIAS DDX39A DDX49 DEF8 DEGS2 DEK DEPDC1 DEPDC1B DHCR7 DHTKD1 DIAPH3 DKC1 DLG4 DLGAP5 DNA2 DNAI7 DNAJC2 DNAJC9 DNALI1 DNM1L DNMT1 DNMT3A
DOCK1 DONSON DRC3 DSC2 DSCC1 DSEL DTL DUSP4 DYNLRB2 E2F2 E2F3 E2F7 E2F8 ECHDC2 ECT2 EED EFHC1 EGR1 EIF2S2 EIF4E2 EIF4EBP3 ELOVL2 EMC8 EML4 ENO1
EPS15P1 EPSTI1 ERBB4 ERCC6L ERGIC2 ERO1A ESPL1 ESYT2 ETFDH EVL EXO1 EZH2 FAF1 FAM241A FANCA FANCD2 FANCI FASTKD4 FBXO45 FBXO5 FEN1 FERRY3 FGD3 FIGNL1 FIRRM
FLNB FMO5 FOS FOSB FOXA1 FOXM1 FOXN2 FOXP1 FPR3 FYCO1 GABBR1 GALNT10 GAMT GAPDH GARS1 GAS2L3 GATA3 GATAD2A GBP1 GBP4 GBP5 GFRA1 GGH GINS1 GINS2
GINS3 GLI3 GLMN GMPS GNB4 GNLY GOLT1B GPD1L GPI GPR19 GPRASP1 GPSM2 GPT2 GREB1L GRP GSN GSTZ1 GTF3C6 GTPBP4 GTSE1 GZMB H2AX H2AZ1 H2AZ2 H3-3B
H4C3 HAUS6 HAUS8 HDAC2 HDGF HEBP2 HELLS HENMT1 HES6 HEXIM1 HHAT HIRA HJURP HLTF HMGA1 HMGB2 HMGB3 HMMR HPSE HSPA14 HSPD1 IDH2 IDI1 IDO1 IFIH1
IGF1R IGF2 IGF2BP3 IGFBP4 IGIP IKBKB IL12RB2 IL4I1 IL6ST IMPA2 INAVA INPP4B INS-IGF2 INTS13 INTS7 ISG20 ITGBL1 ITPR3 IVNS1ABP JHY JPT1 KARS1 KCMF1 KCND3 KCNE4
KCNK15 KDM1B KDM7A KIF11 KIF14 KIF15 KIF18A KIF18B KIF20A KIF23 KIF2C KIF4A KIF5C KIFC1 KIRREL1 KLHDC7B KLHDC9 KLHL7 KLRG2 KNL1 KNSTRN KPNA2 KPNA4 LAD1 LAG3
LAGE3 LAMA3 LAMB2 LAMP3 LANCL2 LAPTM4B LARP4B LBR LDB2 LIAT1 LIG1 LMNB1 LMNB2 LMNTD2 LMO4 LMOD1 LONRF2 LRP8 LRR1 LRRC17 LRRC8B LRRC8D LSM4 LTV1 LZTFL1
MAD2L1 MAD2L2 MAGED2 MAGOH MAGOHB MAP7D2 MAPT MAST4 MASTL MATN3 MCL1 MCM10 MCM2 MCM4 MCM5 MCM6 MCM8 MCMBP MED14 MED30 MED8 MEIS3 MEIS3P2 MELK MEMO1
MEX3A MFAP4 MIR155 MIR29B2 MIR30C2 MIS18A MISP MKI67 MLF1 MLLT11 MLPH MMP9 MND1 MOB1A MPP7 MRPL15 MRPL18 MRPL47 MRPS14 MRPS17 MRPS5 MSANTD1 MSH2 MSH6 MSLN
MTFR2 MTHFD2 MTPAP MTUS1 MYBL1 MYBL2 MYO10 MYO5C NAE1 NASP NAT1 NCAPD2 NCAPG NCAPG2 NCAPH NCBP2 NDC80 NDUFA9 NEBL NEDD4L NEK10 NEK2 NFE2L3 NHSL1 NIP7
NLRC5 NME5 NMI NMU NODAL NOL10 NOPCHAP1 NOSTRIN NPDC1 NPM1 NPY1R NR4A2 NRAS NRDC NRIP1 NRM NSD2 NTN4 NUAK1 NUDCD1 NUDT1 NUDT5 NUF2 NUP205 NUP93
NUS1 NUSAP1 ODC1 ODF2L OIP5 OR7E12P ORC6 PABPC4 PACC1 PADI2 PAICS PALM PARP12 PARPBP PATL1 PBK PCDH19 PCLAF PCNA PCP2 PCSK6 PDCD5 PDE7A PDGFD PDGFRB
PDK1 PDSS1 PEDS1 PELI2 PFKP PGK1 PGM5 PGR PHF19 PHF5A PHF6 PHF7 PHGDH PHYHD1 PI4K2B PIF1 PIMREG PINK1 PIP PKMYT1 PLAAT1 PLAC9 PLAT PLCH1 PLEKHA6
PLK1 PLOD3 PLSCR1 PLSCR4 PML PNPLA4 PNPT1 PODN POLA2 POLD1 POLQ POMT2 PPIH PPP1R14B PPP1R14C PPP4R3B PRC1 PRELID1 PREX1 PRIM2 PRKG1 PRMT1 PRX PSAT1 PSMA4
PSMA7 PSMB1 PSMB2 PSMB9 PSMC2 PSMD14 PSME4 PSMG1 PSPH PSRC1 PTBP3 PTDSS1 PTGER3 PTPRT PTTG1 PURB PXMP4 R3HDM1 RAB5IF RABEP1 RACGAP1 RAD51 RAD51AP1 RAD54L RAI2
RALA RALGPS2 RAN RAP2A RAPGEF3 RARRES1 RASEF RASSF4 RBL1 RBM15 RBM17 RBM28 RBM8A RBMS3 RC3H2 RCC1 RCC2 RCCD1 RECQL4 REEP6 RELT REPS1 RFC2 RFC3 RFC4
RFWD3 RGL3 RGS11 RGS5 RHEB RHOB RMI2 RMND5A RNASEH1 RNASEH2A RNF138 RNFT2 RORC RP11-20F24.4 RP11-25K19.1 RP11-298C3.2 RP11-328M4.2 RP11-379F12.7 RP11-390F4.3 RP11-543D5.3 RP11-551L14.1 RP11-700P18.1 RP11-834C11.4 RP13-178D16.2 RP5-862P8.2
RPF2 RPH3AL RPP40 RRM2 RRP1B RSPH1 RTCA RTN4IP1 RUMY3 RUNDC1 SACK1D SALL2 SAPCD2 SCN7A SCNN1A SCUBE2 SEC61G SEH1L SEM1 SEMA3G SEPHS1 SF3B3 SGO2 SH3D19 SHC2
SHCBP1 SHMT2 SIKE1 SINHCAF SIRT3 SKA2 SKA3 SKP2 SLAMF8 SLC16A5 SLC24A1 SLC25A35 SLC25A46 SLC25A51 SLC39A6 SLC44A2 SLC7A2 SLC7A5 SMARCA4 SMC2 SMC4 SNORA20 SNORD22 SNRPA1 SNRPC
SNRPD1 SNRPD3 SNTA1 SNU13 SNX5 SOD2 SORCS1 SORCS2 SOX11 SOX18 SPAG5 SPARCL1 SPATA18 SPC24 SPC25 SPDL1 SPOCK2 SQLE SRARP SRD5A1 SRPK1 SSR1 SSU72 ST6GALNAC2 STARD13
STAT1 STC2 STIL STIP1 STK17B STK32B STK38 STMN1 SUMO3 SUSD3 SVBP SYNC SYNCRIP SYTL3 SYTL4 TACC3 TAF1D TAF2 TAP1 TAP2 TARS1 TBC1D7 TBC1D9 TCF19 TDO2
TDRD12 TET3 TFEC TFF1 TFF2 TFF3 TFRC TICRR TIE1 TIMELESS TIMM44 TK1 TK2 TMC4 TMEM123 TMEM132A TMEM183A TMPO TMSB10 TMSB15A TNFRSF21 TNFSF13B TNRC6C TNS2 TNXA
TOMM5 TOP2A TP53RK TPBG TPI1 TPRG1 TPX2 TRIM66 TRIP13 TRMT11 TSPAN33 TSPYL5 TTK TTLL3 TTLL4 TTYH3 TUBA4A TUBB TXN TYMS U2AF1 UBASH3B UBE2C UBE2T UBQLN1
UCK2 UHRF1 UQCRH USP1 USP18 UTP4 VAC14 VASH2 VILL VRK1 VTA1 VWA8 WARS1 WBP1L WDHD1 WDR12 WDR4 WHAMMP2 XBP1 YARS1 YBX1 YEATS2 YES1 YWHAG YWHAZ
ZBP1 ZC3H18 ZCCHC2 ZCCHC24 ZG16B ZMAT1 ZMIZ2 ZNF367 ZNF516 ZNF518B ZNF552 ZNF644 ZNF683 ZNF703 ZNF93 ZUP1 ZWILCH ZWINT
